Organism: Homo sapiens
Source: ChEA3 tissue library, heart
Content: genes co-expressed with the factor in samples of this tissue

Co-expressed genes (300):
CLEC3A, LDHAL6FP, SERPINA15P, XXBAC-B33L19.15, SYT14P1, OR3A2, RP11-672F9.1, OR4A40P, RP11-267J23.4, RPL23AP58, RP11-15B24.5, RP11-23J18.1, SPRR2A, AC005822.1, RPL23AP30, PPP1R2P6, DUXAP4, KLRC4-KLRK1, TRBV27, CKS1BP7, MUC21, RP4-533D7.3, FAAHP1, RP11-576N17.3, CYP4A27P,
RP11-146E13.5, CHIA, AKR1C5P, RP11-1305N21.3, AC005255.3, NXF3, KRT18P12, RPL23AP11, AC005041.11, HMGN2P20, RP11-10K17.3, GTF2IP14, AC004840.8, FAM74A4, KRT18P61, RHOXF1P1, RP11-128B16.5, OR5AK2, RP11-294C11.11, YWHAEP7, RP11-727A23.8, IGHVII-44-2, RP11-294C11.9, OR7E46P, TMPRSS11BNL,
IL9R, AC007228.8, ANKRD20A9P, UOX, RP11-606M12.1, AC114737.3, RPL7P42, AC171558.2, CTB-79E8.3, RP11-656G20.1, HMGN2P15, GLUD1P6, MTHFD1P1, RP11-294C11.3, AC098826.5, RP11-64D22.5, AC125634.1, UGT2B27P, NLRP3P1, UGT2B17, CTXN2, OR14A2, RP11-402G3.3, RP11-746M1.8, KRT2,
PAGE2B, OR6M3P, KLF17P2, RP11-454P7.3, CEACAM20, AC073135.8, CICP6, RP5-1059H15.1, RP11-32B5.2, TRGV4, NYAP2, RP11-119F19.4, SKOR1, NUTM2E, IFNG, RPL23AP51, RP11-346M5.1, RPL13AP6, RAET1L, FDPSP4, SLC6A21P, RP11-643G16.4, TRAV8-3, RPS10P16, RP11-347H15.5,
TPTE2, HECW1, KRT18P7, IMPA1P1, UBE2U, CLDN34, OR10AB1P, SPRR3, RP11-74M13.5, RP11-680E19.1, RBBP4P1, RP11-193F5.4, RP11-605P22.1, PPP1R2P2, OR1H1P, CTB-75G16.1, IGKJ1, CDRT15P1, DLGAP2, TFF2, CTC-308K20.4, RPS10P14, RP11-119H12.5, ALG1L9P, RP11-702H23.2,
DPPA2P3, AC005838.2, PA2G4P4, PTPRVP, RP11-157L3.6, CCDC200, NPIPB1P, OR7E104P, CYP4F60P, HSD3B1, TUBAP4, AC138028.1, RP11-6B6.3, BCAS1, AC131097.4, RP5-1099C19.2, RP5-867C24.1, CTD-2649C14.1, PLA2G4E, LGALS9C, COX4I1P2, RSU1P3, ZSCAN5DP, FAM186A, ALG1L2,
IGLVIVOR22-2, SPRR1B, RP13-210D15.4, SPRR2E, DFFBP1, HAPSTR1, RP11-755J8.1, ABBA01000934.1, BTG1P1, COX7BP2, RP11-746M1.2, CTD-2542C24.14, UBE2L4, TRPM5, LYPD8, RP5-1065J22.4, AC073464.7, TRGV1, ZNF705EP, CSAG2, RP11-497H16.7, RP11-848G14.2, CTD-2104P17.1, RP11-65B7.2, TRGV5,
XXBAC-BPG32J3.20, OFD1P6Y, SAPCD1, RP11-550I24.3, RP11-141C7.5, TRIM31, TRAJ53, OR5BT1P, RP11-464D20.2, RP11-77K12.5, TPTE2P6, OVCH1, PRSS21, ANKRD18DP, RP11-64C12.3, NUS1P2, RP11-345P4.6, RP11-456N14.6, MBL1P, LINC00674, ZP3RP, ANOS2P, CTC-459F4.6, LDC1P, RFPL3S,
PTP4A1P6, TRPC5OS, GRM3, UHRF2P1, OR2C3, RSU1P2, RP11-472I20.5, UBE2Q2P1, CLCA3P, RP11-478C6.2, AC009120.3, CH17-13I23.3, PHB1P12, FAM187B2P, RP11-23J9.6, CH17-184J24.1, PSCA, SCIMP, ADAMTS7P4, RP11-182J1.14, TP53TG3, REG3G, CICP16, TPTE2P4, SCEL,
YTHDF3, RP11-597A11.4, KRT18P60, ADAM20P1, BMS1P4, HSD17B13, RP11-466F5.6, RP11-404P21.9, TRIM26BP, INSL6, KRT8P47, HCG9P5, TRGV2, RP11-506B6.7, BMS1P2, IGHE, ZIC1, ZNF137P, RHBDL2, AC006548.19, TAS2R12P, GPR79P, RP13-33H18.1, NBPF5P, RP4-803A2.2,
CEP164P1, ULK4P1, PARGP1, CTC-295J13.3, WEE2, CASP8AP2, ZNF839P1, RP11-848P1.9, AC093642.5, TPTE2P2, ZBTB32, FAM91A3P, CCDC175, BMS1P22, ALDH3A1, FAM91A1, ANKRD20A4P, TEX12, AC025335.1, KRT18P4, OR8T1P, RASA4DP, AC010642.2, UBE2L2, DPPA2P4,
RP11-262H14.11, TCAF2P1, NPM1P23, PLGLB2, PINK1, GJC3, RP11-295P9.13, AC010547.9, HOXA6, OSTN, IQANK1, FAM182B, KIZ, BMS1P21, CRNN, TSGA13, BMS1P7, KCNE2, FTH1P16, MKRN3, CDR1, SFTA2, SEPTIN14P19, SCGB1A1, RPL7P60

Transcription factor: ZNF80 (zinc finger protein 80)
